# prednisolone CTD 00006605

Organism: Homo sapiens
Source: Enrichr library DSigDB
Set type: genes related to a drug: targets, kinase assay hits, perturbation signatures and literature links
Resource: http://tanlab.ucdenver.edu/DSigDB/DSigDBv1.0/

Genes (47):
- ALB (albumin)
- AR (androgen receptor)
- ARRDC3 (arrestin domain containing 3)
- BMAL1 (basic helix-loop-helix ARNT like 1)
- CCL2 (C-C motif chemokine ligand 2)
- CCL3 (C-C motif chemokine ligand 3)
- CCL4 (C-C motif chemokine ligand 4)
- CCNG2 (cyclin G2)
- CD34 (CD34 molecule)
- CD84 (CD84 molecule)
- CFTR (CF transmembrane conductance regulator)
- CRIM1 (cysteine rich transmembrane BMP regulator 1)
- CRY1 (cryptochrome circadian regulator 1)
- CXCR2 (C-X-C motif chemokine receptor 2)
- CYP2S1 (cytochrome P450 family 2 subfamily S member 1)
- CYP3A4 (cytochrome P450 family 3 subfamily A member 4)
- DBP (D-box binding PAR bZIP transcription factor)
- HMGCS1 (3-hydroxy-3-methylglutaryl-CoA synthase 1)
- HPGD (15-hydroxyprostaglandin dehydrogenase)
- HSD11B2 (hydroxysteroid 11-beta dehydrogenase 2)
- IGF1 (insulin like growth factor 1)
- IL1B (interleukin 1 beta)
- IL4 (interleukin 4)
- IL5 (interleukin 5)
- IL6 (interleukin 6)
- ITGA4 (integrin subunit alpha 4)
- KLHL24 (kelch like family member 24)
- KMT2A (lysine methyltransferase 2A)
- MUC16 (mucin 16, cell surface associated)
- NFE2L2 (NFE2 like bZIP transcription factor 2)
- NR1D1 (nuclear receptor subfamily 1 group D member 1)
- NR3C1 (nuclear receptor subfamily 3 group C member 1)
- NR3C2 (nuclear receptor subfamily 3 group C member 2)
- PDCD4 (programmed cell death 4)
- PER1 (period circadian regulator 1)
- PER2 (period circadian regulator 2)
- PLA1A (phospholipase A1 member A)
- PLA2G4A (phospholipase A2 group IVA)
- PLCL1 (phospholipase C like 1 (inactive))
- SLC7A11 (solute carrier family 7 member 11)
- SRXN1 (sulfiredoxin 1)
- TF (transferrin)
- TGFB1 (transforming growth factor beta 1)
- TNF (tumor necrosis factor)
- VEGFA (vascular endothelial growth factor A)
- VLDLR (very low density lipoprotein receptor)
- ZBED8 (zinc finger BED-type containing 8)
